Set: autism
Organism: Homo sapiens
Source: Enrichr library OMIM Expanded
Set type: genes associated with a disease
Resource: http://www.omim.org/downloads

Genes (96):
- ADCY1 (adenylate cyclase 1)
- ADCY2 (adenylate cyclase 2)
- ADCY5 (adenylate cyclase 5)
- ADORA2A (adenosine A2a receptor)
- ADRB2 (adrenoceptor beta 2)
- AHR (aryl hydrocarbon receptor)
- AIP (AHR interacting HSP90 co-chaperone)
- AKAP13 (A-kinase anchoring protein 13)
- APC (APC regulator of Wnt signaling pathway)
- ARHGEF4 (Rho guanine nucleotide exchange factor 4)
- ARNT (aryl hydrocarbon receptor nuclear translocator)
- AUTS11 (Autism, susceptibility to, 11)
- AUTS3 (Autism, susceptibility to, 3)
- AUTS4
- AUTS6 (Autism, susceptibility to, 6)
- AUTS7 (Autism, susceptibility to, 7)
- AUTS8 (Autism, susceptibility to, 8)
- AXIN2 (axin 2)
- BUB1 (BUB1 mitotic checkpoint serine/threonine kinase)
- CAV1 (caveolin 1)
- CAV3 (caveolin 3)
- CCND1 (cyclin D1)
- CDK1 (cyclin dependent kinase 1)
- CDX2 (caudal type homeobox 2)
- CEBPA (CCAAT enhancer binding protein alpha)
- CGA (glycoprotein hormones, alpha polypeptide)
- CNTNAP2 (contactin associated protein 2)
- CREB1 (cAMP responsive element binding protein 1)
- CREBBP (CREB binding lysine acetyltransferase)
- CRHR1 (corticotropin releasing hormone receptor 1)
- CSNK2A1 (casein kinase 2 alpha 1)
- CSNK2A2 (casein kinase 2 alpha 2)
- CTBP1 (C-terminal binding protein 1)
- CTNNB1 (catenin beta 1)
- CXCR2 (C-X-C motif chemokine receptor 2)
- DEL16P11.2 (autism, susceptibility to, 14)
- DRD1 (dopamine receptor D1)
- DRD2 (dopamine receptor D2)
- EGFR (epidermal growth factor receptor)
- EN2 (engrailed homeobox 2)
- EP300 (EP300 lysine acetyltransferase)
- FOS (Fos proto-oncogene, AP-1 transcription factor subunit)
- FUS (FUS DNA/RNA binding protein)
- GIPC1 (GIPC PDZ domain containing family member 1)
- GLO1 (glyoxalase I)
- GNAI2 (G protein subunit alpha i2)
- GNAQ (G protein subunit alpha q)
- GNAS (GNAS complex locus)
- GTF2B (general transcription factor IIB)
- HDAC2 (histone deacetylase 2)
- HMGA2 (high mobility group AT-hook 2)
- HNF1A (HNF1 homeobox A)
- HNF1B (HNF1 homeobox B)
- HNF4A (hepatocyte nuclear factor 4 alpha)
- HSP90AA1 (heat shock protein 90 alpha family class A member 1)
- IGF1R (insulin like growth factor 1 receptor)
- IQGAP1 (IQ motif containing GTPase activating protein 1)
- JAK1 (Janus kinase 1)
- JAK2 (Janus kinase 2)
- KPNA2 (karyopherin subunit alpha 2)
- LHB (luteinizing hormone subunit beta)
- LHCGR (luteinizing hormone/choriogonadotropin receptor)
- MECP2 (methyl-CpG binding protein 2)
- MEN1 (menin 1)
- MET (MET proto-oncogene, receptor tyrosine kinase)
- NCOR2 (nuclear receptor corepressor 2)
- NFKB1 (nuclear factor kappa B subunit 1)
- NHERF1 (NHERF family PDZ scaffold protein 1)
- NLGN3 (neuroligin 3)
- NLGN4X (neuroligin 4 X-linked)
- NR2F1 (nuclear receptor subfamily 2 group F member 1)
- NRXN1 (neurexin 1)
- OPRD1 (opioid receptor delta 1)
- PIK3R1 (phosphoinositide-3-kinase regulatory subunit 1)
- PLAG1 (PLAG1 zinc finger)
- POU2F1 (POU class 2 homeobox 1)
- PPARA (peroxisome proliferator activated receptor alpha)
- PPP2CA (protein phosphatase 2 catalytic subunit alpha)
- PRKACA (protein kinase cAMP-activated catalytic subunit alpha)
- PTEN (phosphatase and tensin homolog)
- PTGIR (prostaglandin I2 receptor)
- PTK2 (protein tyrosine kinase 2)
- PTPN13 (protein tyrosine phosphatase non-receptor type 13)
- PTPRK (protein tyrosine phosphatase receptor type K)
- PTPRU (protein tyrosine phosphatase receptor type U)
- RELA (RELA proto-oncogene, NF-kB subunit)
- RGS18 (regulator of G protein signaling 18)
- SHANK3 (SH3 and multiple ankyrin repeat domains 3)
- SMAD1 (SMAD family member 1)
- STAT3 (signal transducer and activator of transcription 3)
- TBR1 (T-box brain transcription factor 1)
- TFAP2A (transcription factor AP-2 alpha)
- THRA (thyroid hormone receptor alpha)
- TSHB (thyroid stimulating hormone subunit beta)
- TSHR (thyroid stimulating hormone receptor)
- VIPR1 (vasoactive intestinal peptide receptor 1)
